Calcified placenta
Homo sapiens, Human Phenotype Ontology gene annotations

Identifier: HP:0011415
Synonyms: Placental calcification
Parent terms: is a Abnormal placenta morphology

Genes with this phenotype in their diseases (1):
- ARID2 (AT-rich interaction domain 2): Coffin-Siris syndrome 6 (OMIM:617808, 1/1)
